Angiomyolipoma of kidney
Homo sapiens, DisGeNET, all sources

UMLS: C0241961
Class: Neoplastic Process

Score 0.1 to 0.3 (4):
TSC2, TSC1, CDKN1B, IFNG

Score below 0.1, mostly text-mined (32):
MTOR KIT SLC12A3 TP53 TESC ABO EGF OGG1 A1BG ACTB CD68 CDKN2A IGF1 KRT8 LGALS3 MDM2 MEN1 MITF NOTCH1 PDGFRB PKD1 PLA2G1B PPARG RPS6 RPS6KB1
PMEL VIM SMUG1 CD274 IGF2-AS PDGFC H3P10
